Compounds and their targets, Probes & Drugs
Organism: Homo sapiens

DNJNAc: SCF11.14 (biochemical pActivity 4.1); OGA (biochemical pActivity 4.63); HEXB (biochemical pActivity 6.1)
suzetrigine: SCN10A (binding agent, blocker, inhibitor; biochemical pActivity 8.78)
PD190416: SCN10A (biochemical pActivity 4.51; cellular pActivity 4.51)
PD191868: SCN10A (biochemical pActivity 4.92; cellular pActivity 4.92)
PD191870: SCN10A (biochemical pActivity 5.13; cellular pActivity 5.13)
PD190418: SCN10A (biochemical pActivity 5.15; cellular pActivity 5.16)
PD189398: SCN10A (biochemical pActivity 5.31; cellular pActivity 5.31)
PD190417: SCN10A (biochemical pActivity 5.49; cellular pActivity 5.5)
PD191871: SCN10A (biochemical pActivity 5.4; cellular pActivity 5.4)
PD192421: SCN10A (biochemical pActivity 5.59; cellular pActivity 5.59)
PD189388: SCN10A (biochemical pActivity 5.62; cellular pActivity 5.62)
KGP-25: SCN10A (biochemical pActivity 5.72); SCN9A (biochemical pActivity 5.13); SCN5A (biochemical pActivity 4.66)
PD189075: SCN10A (biochemical pActivity 5.73; cellular pActivity 5.73); SCN9A (biochemical pActivity 6.27; cellular pActivity 6.27)
PD189982: SCN10A (biochemical pActivity 6.04); SCN9A (biochemical pActivity 6.81)
PD189384: SCN10A (biochemical pActivity 6.04; cellular pActivity 6.04)
PD192380: SCN10A (biochemical pActivity 6.0; cellular pActivity 6.0)
PD189539: SCN10A (biochemical pActivity 6.0; cellular pActivity 6.0); KCNH2 (cellular pActivity 6.1)
PD190015: SCN10A (biochemical pActivity 6.11)
PD189385: SCN10A (biochemical pActivity 6.12; cellular pActivity 6.12)
PD192399: SCN10A (biochemical pActivity 6.13; cellular pActivity 6.13)
PD192337: SCN10A (biochemical pActivity 6.14; cellular pActivity 6.14)
PD192383: SCN10A (biochemical pActivity 6.15; cellular pActivity 6.15)
PD189389: SCN10A (biochemical pActivity 6.17; cellular pActivity 6.17)
PD191642: SCN10A (biochemical pActivity 6.1; cellular pActivity 6.1)
PD191624: SCN10A (biochemical pActivity 6.22; cellular pActivity 6.22); KCNH2 (biochemical pActivity 4.39)
PD192308: SCN10A (biochemical pActivity 6.23; cellular pActivity 6.23)
PD191793: SCN10A (biochemical pActivity 6.24; cellular pActivity 6.24)
PD192316: SCN10A (biochemical pActivity 6.27; cellular pActivity 6.27)
PD189994: SCN10A (biochemical pActivity 6.33)
PD189077: SCN10A (biochemical pActivity 6.35; cellular pActivity 6.35); CYP3A4 (biochemical pActivity 6.01); SCN9A (biochemical pActivity 6.74; cellular pActivity 6.74)
PD190189: SCN10A (biochemical pActivity 6.38; cellular pActivity 6.38)
PD189392: SCN10A (biochemical pActivity 6.3; cellular pActivity 6.3)
PD189047: SCN10A (biochemical pActivity 6.3; cellular pActivity 6.3); SCN9A (biochemical pActivity 6.88; cellular pActivity 6.88)
PD189033: SCN10A (biochemical pActivity 6.44; cellular pActivity 6.44); SCN9A (biochemical pActivity 6.63; cellular pActivity 6.63)
PD189011: SCN10A (biochemical pActivity 6.44; cellular pActivity 6.44); SCN9A (biochemical pActivity 7.07; cellular pActivity 7.07)
PD190009: SCN10A (biochemical pActivity 6.49; cellular pActivity 6.5)
PD190032: SCN10A (biochemical pActivity 6.52); SCN9A (biochemical pActivity 6.83)
PD119135: SCN10A (biochemical pActivity 6.52; cellular pActivity 6.52); SCN2A (biochemical pActivity 6.46; cellular pActivity 6.46); SCN5A (biochemical pActivity 5.64; cellular pActivity 5.64)
PD190012: SCN10A (biochemical pActivity 6.55)
PD119133: SCN10A (biochemical pActivity 6.55; cellular pActivity 6.55); SCN5A (biochemical pActivity 5.34; cellular pActivity 5.34); SCN2A (biochemical pActivity 5.96; cellular pActivity 5.96)
